GO term: collagen-activated signaling pathway
Species: Sus scrofa
Database: Gene Ontology annotations
Description: The series of molecular signals initiated by collagen binding to a cell surface receptor, and ending with the regulation of a downstream cellular process, e.g. transcription.
Identifier: GO:0038065
Synonyms: collagen-activated signalling pathway
Parent terms: is a cell surface receptor signaling pathway
Child terms with annotated genes: collagen-activated tyrosine kinase receptor signaling pathway (5)
Aspect: biological process
Evidence codes: IEA electronic annotation

Genes annotated directly: involved in, IEA (4):
- ITGA11 (integrin subunit alpha 11)
- ITGA2 (integrin subunit alpha 2)
- JAK2 (Janus kinase 2)
- OSCAR (osteoclast associated Ig-like receptor)

Further genes annotated to more specific terms (5):
- UBASH3B (ubiquitin associated and SH3 domain containing B)
- COL4A2 (collagen type IV alpha 2 chain)
- DDR1 (discoidin domain receptor tyrosine kinase 1)
- DDR2 (discoidin domain receptor tyrosine kinase 2)
- COL4A6 (collagen type IV alpha 6 chain)
